# regulation of lens fiber cell differentiation

Organism: Mus musculus
Source: Gene Ontology annotations
Aspect: biological process
Evidence codes: IGI genetic interaction

Any process that modulates the frequency, rate or extent of lens fiber cell differentiation.

Genes annotated directly (2):
- Cdkn1c (cyclin dependent kinase inhibitor 1C): acts upstream of or within, IGI with Cdkn1b PMID:9784491
- Cdkn1b (cyclin dependent kinase inhibitor 1B): acts upstream of or within, IGI with Cdkn1c PMID:9784491

Further genes annotated to more specific terms (8):
Fgf2 Foxe3 Spred1 Spred2 Spred3 Spry1 Spry2 Zeb2

Identifier: GO:1902746
Synonyms: regulation of lens fibre cell differentiation
Parent terms: is a regulation of epithelial cell differentiation
Regulates: regulates lens fiber cell differentiation
Child terms with annotated genes: negative regulation of lens fiber cell differentiation (6); positive regulation of lens fiber cell differentiation (2)
